Organism: Danio rerio
Source: Gene Ontology annotations
Aspect: biological process
Evidence codes: IMP mutant phenotype; ISS sequence or structural similarity

Genes annotated directly (3):
- gsc (goosecoid): acts upstream of or within, IMP PMID:27791112
- ek1 (eph-like kinase 1): involved in, ISS
- mcrip1 (MAPK regulated corepressor interacting protein 1): involved in, ISS

Further genes annotated to more specific terms (10):
alx1 loxl2b llgl2 rnf2 si:ch211-204c21.1 sdhaf2 hdac4 loxl2a rgs2 dab2

GO term: regulation of epithelial to mesenchymal transition
Any process that modulates the rate, frequency, or extent of epithelial to mesenchymal transition. Epithelial to mesenchymal transition where an epithelial cell loses apical/basolateral polarity, severs intercellular adhesive junctions, degrades basement membrane components and becomes a migratory mesenchymal cell.
Identifier: GO:0010717
Parent terms: is a regulation of cell differentiation
Regulates: regulates epithelial to mesenchymal transition
Child terms with annotated genes: positive regulation of epithelial to mesenchymal transition (5); negative regulation of epithelial to mesenchymal transition (3); regulation of neural crest formation (3)
